Organism: Homo sapiens
Source: GenCC gene-disease validity submissions

Genes (1):
- CLRN1 (clarin 1): strong (autosomal recessive, Labcorp Genetics (formerly Invitae)) PMID:21310491 PMID:25356976; strong (autosomal recessive, G2P) PMID:21310491

Disease: retinitis pigmentosa 61
Identifier: MONDO:0013610
